# Ski complex

Organism: Aspergillus nidulans FGSC A4
Source: Gene Ontology annotations
Aspect: cellular component
Evidence codes: IBA biological aspect of ancestor; IEA electronic annotation

A protein complex that regulates RNA degradation by the exosome complex. In Saccharomyces the complex has a heterotetrameric stoichiometry consisting of one copy each of Ski2p and Ski3 and two copies of Ski8p.

Genes annotated directly (2):
- ANIA_03014 (SKI complex subunit tetratricopeptide repeat protein SKI3): part of, IBA; IEA
- ANIA_06007 (SKI complex RNA helicase subunit SKI2): part of, IBA

Identifier: GO:0055087
Parent terms: is a protein-containing complex; part of cytoplasm
